decreased surfactant secretion
Mus musculus, Mouse Genome Informatics, Mammalian Phenotype annotations of single-gene genotypes

decreased production or release from pneumocytes of surfactant, a phospholipid present in the lungs that controls surface tension in the alveoli

Identifier: MP:0010993
Synonyms: decreased production of surfactant; reduced production of surfactant; reduced surfactant secretion
Parent terms: is a abnormal surfactant secretion

Genes whose perturbation gives this phenotype (11):
- Hsd11b1 (hydroxysteroid 11-beta dehydrogenase 1): Hsd11b1<tm1Yko>/Hsd11b1<tm1Yko> PMID:12439781
- Ctsh (cathepsin H): Ctsh<tm1Thre>/Ctsh<tm1Thre> PMID:22022579
- Rcn3 (reticulocalbin 3, EF-hand calcium binding domain): Rcn3<tm1Rzm>/Rcn3<tm1Rzm> PMID:26252542
- Fstl1 (follistatin-like 1): Fstl1<tm1.1Ning>/Fstl1<tm1.1Ning> PMID:21482757
- Mcrip1 (MAPK regulated corepressor interacting protein 1): Mcrip1<tm1(KOMP)Vlcg>/Mcrip1<tm1(KOMP)Vlcg> PMID:31240265
- Pcnt (pericentrin (kendrin)): Pcnt<Gt(RRU388)Byg>/Pcnt<Gt(RRU388)Byg> PMID:25220058
- Hspa5 (heat shock protein family A (Hsp70) member 5): Hspa5<baffled>/Hspa5<baffled> PMID:22821687
- Nkx2-1 (NK2 homeobox 1): Nkx2-1<tm1Shk>/Nkx2-1<+> PMID:17164424
- Irx1 (Iroquois homeobox 1): Irx1<tm1(KOMP)Vlcg>/Irx1<tm1(KOMP)Vlcg> PMID:28746823
- Hoxa5 (homeobox A5): Hoxa5<tm1Rob>/Hoxa5<tm1Rob> PMID:12815622; Hoxa5<tm1Rob>/Hoxa5<tm1Rob> PMID:9441679
- Pthlh (parathyroid hormone-like peptide): Pthlh<tm1Hmk>/Pthlh<tm1Hmk> PMID:15162506
